SF-9_cell
Homo sapiens, Enrichr library Jensen TISSUES

Set type: genes or proteins expressed in a tissue or cell type
Resource: http://tissues.jensenlab.org/

Genes (21):
- ABCB11 (ATP binding cassette subfamily B member 11)
- ABCC3 (ATP binding cassette subfamily C member 3)
- APH1A (aph-1A gamma-secretase subunit)
- CYP2J2 (cytochrome P450 family 2 subfamily J member 2)
- GNAO1 (G protein subunit alpha o1)
- GXYLT1 (glucoside xylosyltransferase 1)
- GXYLT2 (glucoside xylosyltransferase 2)
- HCCAT5 (hepatocellular carcinoma associated transcript 5)
- HRH4 (histamine receptor H4)
- MAN1B1 (mannosidase alpha class 1B member 1)
- MGAT2 (alpha-1,6-mannosyl-glycoprotein 2-beta-N-acetylglucosaminyltransferase)
- OR8B3 (olfactory receptor family 8 subfamily B member 3)
- PLCB1 (phospholipase C beta 1)
- PLCB2 (phospholipase C beta 2)
- RDH16 (retinol dehydrogenase 16)
- RGS19 (regulator of G protein signaling 19)
- RGS4 (regulator of G protein signaling 4)
- SDR16C5 (short chain dehydrogenase/reductase family 16C member 5)
- SMCO4 (single-pass membrane protein with coiled-coil domains 4)
- SUCLG2 (succinate-CoA ligase GDP-forming subunit beta)
- XXYLT1 (xyloside xylosyltransferase 1)
